# regulation of protein localization to synapse

Organism: Rattus norvegicus
Source: Gene Ontology annotations
Aspect: biological process
Evidence codes: IEA electronic annotation; ISO sequence orthology

Any process that modulates the frequency, rate or extent of protein localization to synapse.

Genes annotated directly (2):
- Abhd17b (abhydrolase domain containing 17B, depalmitoylase): involved in, IEA; ISO
- Dlg1 (discs large MAGUK scaffold protein 1): involved in, ISO

Further genes annotated to more specific terms (36):
Adam10 Arhgap44 Cacna2d2 Camk2a Cyld Dag1 Epb41l3 Exoc4 Gabarap Ghsr Gpc4 Gpc6 Gripap1 Gsk3b Hras Iqsec2 Kalrn Kif2c Magi2 Map2k1 Mapt Nbea Neto1 Neto2 Nlgn1
Nlgn2 Nlgn3 Ogt Olfm1 Prkcz Rap1a Rapgef4 Tmem108 Tnik Traf6 Vps26b

Identifier: GO:1902473
Synonyms: regulation of protein localisation to synapse
Parent terms: is a regulation of protein localization
Regulates: regulates protein localization to synapse
Child terms with annotated genes: regulation of neurotransmitter receptor localization to postsynaptic specialization membrane (30); regulation of neurotransmitter receptor transport, endosome to postsynaptic membrane (2); positive regulation of protein localization to synapse (4)
